histone pre-mRNA DCP binding
Sus scrofa, Gene Ontology annotations

Binding to the downstream cleavage product (DCP) generated by histone pre-mRNA 3'-end processing.

Identifier: GO:0071208
Parent terms: is a RNA binding
Aspect: molecular function
Evidence codes: IBA biological aspect of ancestor; IEA electronic annotation

Genes annotated directly (1):
- LSM10 (LSM10, U7 small nuclear RNA associated): enables, IBA; IEA
